Set: INPP4A
Species: Homo sapiens
Database: Harmonizome dataset Pathway Commons Protein-Protein Interactions
Description: inositol polyphosphate-4-phosphatase, type I, 107kDa. This gene encodes an Mg++ independent enzyme that hydrolyzes the 4-position phosphate from the inositol ring of phosphatidylinositol 3,4-bisphosphate, inositol 1,3,4-trisphosphate, and inositol 3,4-bisphosphate. Multiple transcript variants encoding distinct isoforms have been described. [provided by RefSeq, Aug 2008] (NCBI Entrez Gene Database, 3631)
Link: http://www.ncbi.nlm.nih.gov/gene/3631
Set type: interacting protein
Association: protein-protein associations from low-throughput or high-throughput protein-protein interaction data
Measurement: association by data aggregation

Genes (6):
- CAPN1 (calpain 1)
- NRF1 (nuclear respiratory factor 1)
- CD81 (CD81 molecule)
- SMAD1 (SMAD family member 1)
- UBC (ubiquitin C)
- PIK3R1 (phosphoinositide-3-kinase regulatory subunit 1)
